Squamous cell, Gall bladder, Adenosquamous carcinoma
Homo sapiens, CellMarker 2.0

Papers: Single-cell RNA-sequencing atlas reveals an MDK-dependent immunosuppressive environment in ErbB pathway-mutated gallbladder cancer. Journal of hepatology 2021 (PMID 34171432)
Tissue: Gall bladder
Condition: Adenosquamous carcinoma

Marker genes (2):
- S100A7 (S100 calcium binding protein A7): experiment (PMID 34171432)
- TP63 (tumor protein p63): experiment (PMID 34171432)
